Organism: Mus musculus
Source: miEAA, GO Annotations indirect mature

microRNAs (39):
- mmu-let-7b-5p
- mmu-miR-1187
- mmu-miR-1198-5p
- mmu-miR-129-5p
- mmu-miR-15a-5p
- mmu-miR-17-5p
- mmu-miR-181a-5p
- mmu-miR-182-5p
- mmu-miR-184-3p
- mmu-miR-1943-5p
- mmu-miR-1b-5p
- mmu-miR-223-3p
- mmu-miR-297b-3p
- mmu-miR-324-3p
- mmu-miR-340-5p
- mmu-miR-425-5p
- mmu-miR-466a-3p
- mmu-miR-466a-5p
- mmu-miR-466b-3p
- mmu-miR-466c-3p
- mmu-miR-466d-3p
- mmu-miR-466d-5p
- mmu-miR-466e-3p
- mmu-miR-466e-5p
- mmu-miR-466i-5p
- mmu-miR-466k
- mmu-miR-466l-5p
- mmu-miR-466m-3p
- mmu-miR-466n-5p
- mmu-miR-466o-3p
- mmu-miR-466p-3p
- mmu-miR-466p-5p
- mmu-miR-467g
- mmu-miR-511-3p
- mmu-miR-5112
- mmu-miR-5125
- mmu-miR-883a-5p
- mmu-miR-9-5p
- mmu-miR-96-5p

microRNA set: diazepam binding (GO:0050809)
